Organism: Homo sapiens
Source: Enrichr library GWAS Catalog 2025
Set type: genes mapped to variants associated with a trait
Resource: https://www.ebi.ac.uk/gwas

Genes (368):
MROH9, TMC4, RAP1GAP2, SLC10A2, ARHGAP20, SLC22A16, SLC1A4, D2HGDH, MAJIN, ABCA7, CYP4B1, SLC6A13, PPP6R3, CCDC38, KLKB1, HAO2, ACADM, TRIM49, GTF2H1, ACSM6, ACY3, CPSF4, LDHA, SUMO2, LACTB,
A4GALT, NIPAL1, PPDPF, PKD1L2, SPATA33, RPN1, SPAG7, HSPA8, DOCK7, MSRA, STAMBP, SUCLA2, SLC2A9, FDX1, APOB, SYNE2, APOC1, SLC22A2, TMEM258, GPAA1, KANSL1L, GATM, RABGGTB, IL33, DNAJA4,
TMPRSS11E, AGXT2, FBXL20, FOLH1, CYP2C19, ABCC1, TMEM235, HAPLN4, PSPH, FUT2, DUSP11, ASPG, MARCHF3, BBOX1, CASP9, DGCR8, CEP89, ABCG2, SLC16A9, L2HGDH, SGF29, THEM5, SENP3, S100A10, ABCC4,
RPE, CABP1, ZDHHC19, TRIB1, ABCC2, LPL, SGPP1, RAB8B, RBMS2, PRMT7, ZNF101, MIP, ASRGL1, KCNJ16, PF4, YKT6, UBTFL1, PHLPP2, PLA2G15, BCAT2, MSH4, DOCK6, CYP4A11, NT5C3A, CPT1A,
NT5E, TREH, DARS1, PLTP, ELOVL6, DMGDH, TM6SF2, TRIM48, CFAP251, SPPL3, UGT1A9, REV3L, ACSM2B, CERS4, LDLR, SLC51A, ECHS1, BHMT2, HERPUD1, SLC44A5, KMO, GBP2, SCO2, PM20D2, UGT2B15,
RRN3, MROH1, CYP4F2, MTNR1B, UGT1A7, PDXDC1, SLC7A9, PTPMT1, GCKR, PPM1K, NAT2, FADS2, OPLAH, PCIF1, SARDH, PTPRH, LIPC, SLC25A45, OR9Q1, CIMAP1B, AGA, EEF1A2, GATAD2A, PAH, F12,
OASL, CYP3A5, CDA, CKAP5, UNC93A, KLHL27, APOA1, ACSM2A, SLC29A2, PCMT1, ALDH1A2, DPYD, PSD3, SLC18A2, BUD31, ASCL2, FMO3, THEM4, SLC22A24, TEX261, FAM222A, CRAT, SLC7A6, SLC13A3, GAL,
ANGPTL8, SLC28A1, GGT1, FADS1, PYCR3, PHYHD1, BTBD3, HPS5, MLEC, NBPF3, SAT2, PRODH, MCCC1, PSRC1, AGMAT, CYLD, LIPG, TMEM229B, UGT1A8, FAAH, UGT1A1, MBOAT7, SLC22A1, CYP2C18, SLC22A8,
PTER, SLC22A4, BCO1, ZSCAN25, NPIPB7, CYP3A7, MYRF, LHPP, SLC16A10, SLC22A5, NPRL3, SLCO1A2, GFUS, MTCH2, MVK, MLXIPL, ARID5B, CYP4A22, LOXL4, CPT2, IVD, CREB3L1, KLHDC7B, KYAT1, NAALAD2,
UGT1A4, KYAT3, PPDPFL, PIK3R3, CYP3A43, IQSEC3, CELSR2, HPD, AFG2B, UPB1, GCH1, GBP1, CYP2C8, UMPS, OR4C13, TRIM4, CD207, SIAE, NAT16, ETFDH, PSMD9, UGT1A6, SRSF12, TRIM58, SALL1,
TMEM45B, UGT1A10, PHGDH, ACADS, ALPL, DMAC1, SHARPIN, SLC7A5, GLS2, BHMT, NCAPH2, UGT3A1, HYKK, IGF2R, DDI2, APOE, ARPC1B, ADA, ALDH1L1, EXOC6B, ATP5MF, CYP3A7-CYP3A51P, HAL, ZNF14, SLC5A6,
PDLIM4, FBN3, AFMID, GCDH, ASB17, ATP10D, TCF23, HPR, OR1D5, GOT2, PLCG2, SPRYD4, PAPSS2, CNDP2, CRX, PPID, PYROXD2, CELF1, ALMS1, TXNDC16, PCSK9, ADH4, PDAP1, SLC45A4, MICB,
ARG1, GBA3, UGT1A3, MAU2, PBX4, DDC, ZNF655, CYP26B1, DPEP1, ABO, NAT8, TSPAN18, TBC1D13, GADL1, SLCO1B1, GLDC, ARPC1A, UGT1A5, CETP, SLC6A12, SLC6A19, ZPR1, NECTIN2, KMT5B, ZKSCAN5,
PSMA4, MAST2, TOMM40, SLC17A1, PKD2L1, N4BP1, ELP2, ENPEP, SULT2A1, APOA5, TMEM86B, PAOX, ZFHX3, MYL1, TPRKB, GALNT2, SCARB1, SACM1L, CYP2C9, TKT, FEN1, ENOSF1, GC, TRIM77, TMEM268,
ACADL, SPTLC3, CBS, ACE, KDM4C, UGT2B17, UNC119B, RPS27L, VAX2, COMT, CPS1, SLC7A6OS, SLC17A3, ZNF789, PHF21A, NPL, ACAD8, CDC42BPG

Gene set: SERUM METABOLITE LEVELS
